# agammaglobulinemia

Organism: Homo sapiens
Source: Harmonizome dataset DISEASES Text-mining Gene-Disease Association Evidence Scores
Set type: disease
Association: gene-disease associations from automated text-mining of biomedical literature
Measurement: association by text-mining

A B cell deficiency that is caused by a reduction in all types of gamma globulins. (Human Disease Ontology, DOID_2583)

Genes (277):
BTK, CD79A, TNFRSF13B, SH2D1A, PLEK, CD19, CD27, CD40LG, CXCR4, CD4, ITK, TXK, BMX, CAMLG, BLNK, CD40, CD38, AICDA, TNFRSF13C, TEC, SPRYD3, TNFSF13B, TLR9, NT5E, MSH5,
CD79B, LRRC8A, IL2, B3GAT1, BCR, SRC, PLCG2, CXCL12, LCP2, CD81, LRRC8E, ZBTB24, CD69, SYK, LYN, PREB, TAF7L, CD5, TIMM8A, PLEKHG1, ORC4, SP110, IL21, UNG, IBTK,
CD86, TCN2, CFP, KRT84, RAG1, TMPO, CARD11, POU2AF1, IGHV3-9, TNF, CD70, CR2, TLR7, IGLL1, ALB, SLAMF1, NFATC2IP, CCR7, PTPRC, CD84, FOXP3, HLA-DRB1, STXBP2, IL4, CACNA1B,
SIGLEC10, RAG2, ICOS, C4A, FCGRT, CD180, PAX5, VAV1, UNC13D, OR2H2, LRBA, WAS, EPHB6, ALG12, MKLN1, JAK3, HCK, ANKRD54, CD83, SH3BP5, CD24, TSKU, HLA-DQB3, ICOSLG, PRF1,
TNFRSF11A, NFKB2, FYN, PAX2, STX11, SLC46A1, GTF2I, ADA, RPS19BP1, PIK3R1, CD247, IGHV4-39, BCLAF1, TRHDE, TCF3, DOCK8, TLR4, PIK3CD, CD58, CD34, NHEJ1, IL21R, IFITM1, HLA-A, ADA2,
NCAM1, TCIRG1, XIAP, JPT2, LCK, GRK3, NFAT5, SWAP70, ELF4, ATRN, HIVEP2, IL7R, DNMT3B, ATP6V0A2, IL2RA, AIRE, B2M, TLR2, OAT, PLCD1, HLA-C, ST7, LCT, IGHV1-2, GRK4,
MYD88, RASGRP3, CBLIF, LY9, IGHV5-51, HLA-DQB1, TBX21, TNFSF13, SBDS, FCRL4, HLA-DRB5, LTA, CD80, CD164, CD22, MST1R, BCL6, SLAMF6, IFNA1, ALPG, ALPP, ALPL, XCL1, TRAF3IP2, CTLA4,
TNFRSF9, PGK1, CBL, FCER1G, PRIMA1, TLR3, IKBKG, KRTAP1-3, KRTAP1-1, CYP21A2, S1PR5, USB1, C1orf174, TLR8, TOX, LRRC4C, IL17RA, CD53, ROBO4, DAP, GP6, XPO1, IL6, TNFSF12, GYPC,
EFNB3, FCER2, C1R, HLA-B, MMP23B, GZMB, ITGA2, LIG4, CDC27, TNFRSF18, CD3G, AHRR, SPIB, GLS2, NELFCD, STAT5B, CCNG2, PCDH8, EPHA2, SCRT1, SEL1L, FYB1, PPP5C, PPP2CB, PPP6C,
PPP1CB, PPP3CC, PPP3CB, PPP1CC, PPP3CA, PPEF1, CHD7, PROK2, PPP1CA, PPP4C, PPP2CA, EFNB2, SGCD, NUMBL, SERPIND1, ASPSCR1, EML4, CD63, SLC5A7, FOXO1, NRG1, MS4A2, PPT2, RGS1, HLA-DQA1,
PRKCD, P4HTM, BHLHE40, CXCR5, EGR1, TLR5, ENTPD1, C5AR1, SELL, TP53, MYCN, NLRP12, ATP2A1, CARD9, CD248, HLA-DRB4, IL10, CD1D, OPRL1, CCR5, HLA-E, RAD52, CALM3, CALM2, PNP,
CALM1, CLU
